# TG(18:1(9Z)/18:1(9Z)/22:5(7Z,10Z,13Z,16Z,19Z))[iso3]

Organism: Homo sapiens
Source: Harmonizome dataset HMDB Metabolites of Enzymes
Set type: metabolite
Association: protein-metabolite associations by manual literature curation
Measurement: association by literature curation

Genes (26):
CES1, LPL, PNPLA2, DGAT2, PNLIP, LIPE, APOC2, LIPC, PNLIPRP2, MOGAT2, LIPF, PLB1, DGAT1, PNLIPRP3, CEL, PNPLA4, LIPG, PLIN4, MOGAT3, PNPLA3, MOGAT1, MTTP, P4HB, PNLIPRP1, GPAT3,
MGLL

Link: http://www.hmdb.ca/metabolites/HMDB10468
